microRNA set: peridontitis deregulated
Species: Homo sapiens
Database: miEAA, Published Diseases mature

microRNAs (352):
hsa-miR-621 hsa-miR-299-5p hsa-miR-556-5p hsa-miR-618 hsa-miR-1226-5p hsa-miR-144-3p hsa-miR-589-3p hsa-miR-455-3p hsa-miR-548l hsa-miR-601 hsa-miR-593-3p hsa-miR-27a-3p hsa-miR-198 hsa-miR-296-5p hsa-miR-555 hsa-miR-124-3p hsa-miR-921 hsa-miR-532-5p hsa-miR-802 hsa-miR-572 hsa-miR-488-3p hsa-let-7a-5p hsa-miR-30d-5p hsa-miR-671-5p hsa-miR-637
hsa-miR-329-3p hsa-miR-608 hsa-miR-302b-3p hsa-miR-581 hsa-miR-935 hsa-let-7g-5p hsa-miR-1284 hsa-miR-1236-3p hsa-miR-519c-5p hsa-miR-596 hsa-miR-455-5p hsa-miR-185-3p hsa-miR-944 hsa-miR-106a-3p hsa-miR-502-5p hsa-miR-622 hsa-miR-760 hsa-miR-520d-3p hsa-miR-371a-3p hsa-miR-1200 hsa-miR-363-3p hsa-miR-451a hsa-miR-519e-5p hsa-miR-181c-3p hsa-miR-590-3p
hsa-miR-647 hsa-miR-218-2-3p hsa-miR-564 hsa-miR-892b hsa-miR-614 hsa-miR-511-5p hsa-miR-491-3p hsa-miR-146b-3p hsa-miR-542-3p hsa-miR-15a-3p hsa-miR-367-3p hsa-miR-1238-3p hsa-miR-20b-3p hsa-miR-1290 hsa-miR-520f-3p hsa-miR-1231 hsa-miR-520d-5p hsa-miR-595 hsa-miR-223-5p hsa-miR-380-5p hsa-miR-31-5p hsa-miR-10a-3p hsa-miR-1271-5p hsa-miR-208b-3p hsa-miR-1295a
hsa-miR-548j-5p hsa-miR-509-3p hsa-miR-301b-3p hsa-miR-1283 hsa-miR-504-5p hsa-miR-222-5p hsa-miR-101-5p hsa-miR-942-5p hsa-miR-1237-3p hsa-miR-98-5p hsa-miR-210-3p hsa-miR-17-5p hsa-miR-379-3p hsa-miR-342-3p hsa-miR-770-5p hsa-miR-634 hsa-miR-204-5p hsa-miR-523-3p hsa-miR-450b-5p hsa-miR-652-3p hsa-miR-302e hsa-miR-628-3p hsa-miR-559 hsa-miR-21-3p hsa-miR-644a
hsa-miR-302b-5p hsa-miR-10b-3p hsa-miR-1250-5p hsa-miR-548b-5p hsa-miR-920 hsa-miR-200b-5p hsa-miR-548f-3p hsa-miR-431-5p hsa-miR-483-3p hsa-miR-494-3p hsa-miR-135b-5p hsa-miR-646 hsa-miR-152-3p hsa-miR-604 hsa-miR-148b-5p hsa-miR-501-3p hsa-miR-1178-3p hsa-miR-668-3p hsa-miR-548a-5p hsa-miR-154-5p hsa-let-7f-2-3p hsa-miR-518d-5p hsa-miR-28-3p hsa-miR-26b-5p hsa-miR-33b-5p
hsa-miR-1256 hsa-miR-631 hsa-miR-133b hsa-miR-493-3p hsa-miR-1282 hsa-miR-302a-3p hsa-miR-30c-2-3p hsa-miR-218-5p hsa-miR-22-3p hsa-let-7b-3p hsa-miR-518c-3p hsa-miR-410-3p hsa-miR-338-5p hsa-miR-1228-5p hsa-miR-890 hsa-miR-219a-2-3p hsa-miR-611 hsa-miR-425-5p hsa-miR-125a-3p hsa-miR-1252-5p hsa-miR-630 hsa-miR-585-3p hsa-miR-190a-5p hsa-miR-1908-5p hsa-miR-654-3p
hsa-miR-302c-5p hsa-miR-491-5p hsa-miR-9-3p hsa-miR-510-5p hsa-miR-1206 hsa-miR-196a-5p hsa-miR-1182 hsa-miR-448 hsa-miR-425-3p hsa-miR-130a-5p hsa-miR-758-3p hsa-miR-92b-3p hsa-miR-582-5p hsa-miR-191-3p hsa-miR-122-5p hsa-miR-675-5p hsa-miR-214-3p hsa-miR-146b-5p hsa-miR-125b-2-3p hsa-miR-567 hsa-miR-1537-3p hsa-let-7a-3p hsa-miR-1204 hsa-miR-24-1-5p hsa-miR-558
hsa-miR-211-5p hsa-miR-629-5p hsa-miR-589-5p hsa-miR-490-3p hsa-miR-654-5p hsa-miR-1181 hsa-miR-30b-5p hsa-miR-655-3p hsa-miR-1266-5p hsa-miR-92a-2-5p hsa-miR-593-5p hsa-miR-374b-5p hsa-miR-1306-3p hsa-miR-126-3p hsa-miR-939-5p hsa-miR-200c-5p hsa-miR-9-5p hsa-miR-1307-3p hsa-miR-140-3p hsa-miR-1301-3p hsa-miR-216a-5p hsa-miR-135a-5p hsa-miR-125b-1-3p hsa-miR-1471 hsa-miR-933
hsa-miR-187-3p hsa-miR-885-3p hsa-miR-498-5p hsa-miR-191-5p hsa-miR-454-3p hsa-miR-1470 hsa-miR-632 hsa-miR-1205 hsa-miR-515-3p hsa-miR-548d-3p hsa-miR-499a-3p hsa-miR-219a-1-3p hsa-miR-578 hsa-miR-103b hsa-miR-613 hsa-miR-34c-3p hsa-miR-615-3p hsa-miR-574-5p hsa-miR-450a-5p hsa-miR-1469 hsa-miR-628-5p hsa-miR-624-5p hsa-miR-153-3p hsa-miR-26a-5p hsa-miR-936
hsa-miR-26a-2-3p hsa-miR-320d hsa-miR-132-5p hsa-miR-548p hsa-miR-10b-5p hsa-miR-363-5p hsa-miR-548m hsa-miR-302d-3p hsa-miR-1285-3p hsa-miR-520e-3p hsa-miR-130b-3p hsa-miR-1229-3p hsa-miR-1288-3p hsa-miR-623 hsa-miR-1226-3p hsa-miR-1277-3p hsa-miR-765 hsa-miR-548k hsa-miR-520a-3p hsa-miR-514a-3p hsa-miR-324-5p hsa-miR-1294 hsa-miR-599 hsa-miR-875-5p hsa-miR-508-3p
hsa-miR-1180-3p hsa-miR-1244 hsa-miR-938 hsa-miR-370-3p hsa-miR-1224-3p hsa-miR-513b-5p hsa-miR-149-3p hsa-miR-141-3p hsa-miR-138-2-3p hsa-miR-744-5p hsa-miR-1293 hsa-miR-520a-5p hsa-miR-25-5p hsa-miR-340-5p hsa-miR-151a-5p hsa-miR-181b-5p hsa-miR-485-5p hsa-miR-490-5p hsa-miR-26b-3p hsa-miR-296-3p hsa-miR-18b-5p hsa-miR-518f-3p hsa-miR-187-5p hsa-miR-144-5p hsa-miR-590-5p
hsa-miR-190b-5p hsa-miR-551a hsa-miR-134-5p hsa-miR-548a-3p hsa-miR-208a-3p hsa-miR-433-3p hsa-miR-1255b-5p hsa-miR-602 hsa-miR-649 hsa-miR-663a hsa-miR-486-3p hsa-miR-891a-5p hsa-miR-661 hsa-miR-340-3p hsa-miR-323a-5p hsa-miR-155-5p hsa-miR-875-3p hsa-miR-575 hsa-miR-185-5p hsa-miR-487b-3p hsa-miR-562 hsa-miR-20a-3p hsa-miR-1260a hsa-miR-563 hsa-miR-1228-3p
hsa-miR-548h-5p hsa-miR-512-5p hsa-miR-616-3p hsa-miR-499a-5p hsa-miR-384 hsa-miR-92b-5p hsa-miR-23b-5p hsa-miR-548g-3p hsa-miR-193b-5p hsa-miR-192-3p hsa-miR-769-3p hsa-miR-551b-5p hsa-miR-1289 hsa-miR-212-3p hsa-miR-150-5p hsa-miR-382-5p hsa-miR-331-5p hsa-miR-1245a hsa-miR-519a-5p hsa-miR-592 hsa-miR-522-3p hsa-miR-138-1-3p hsa-miR-1468-5p hsa-miR-541-3p hsa-miR-651-5p
hsa-miR-1224-5p hsa-miR-136-5p hsa-miR-663b hsa-miR-361-5p hsa-miR-421 hsa-miR-1249-3p hsa-miR-641 hsa-miR-509-5p hsa-miR-495-3p hsa-miR-193a-5p hsa-miR-653-5p hsa-miR-874-3p hsa-miR-432-5p hsa-miR-1258 hsa-miR-1265 hsa-miR-95-3p hsa-miR-148a-5p hsa-miR-135b-3p hsa-miR-196b-5p hsa-miR-199b-5p hsa-let-7d-5p hsa-miR-548o-3p hsa-miR-449a hsa-miR-337-3p hsa-miR-369-5p
hsa-miR-30b-3p hsa-miR-1281
